# mammary gland involution

Organism: Canis lupus familiaris
Source: Gene Ontology annotations
Aspect: biological process
Evidence codes: IEA electronic annotation

The tissue remodeling that removes differentiated mammary epithelia during weaning.

Genes annotated directly (1):
- ELF3 (E74 like ETS transcription factor 3): involved in, IEA

Identifier: GO:0060056
Parent terms: is a tissue remodeling; part of mammary gland morphogenesis
